Factor: HEY2 (hes related family bHLH transcription factor with YRPW motif 2)
Species: Homo sapiens
Database: ChIP-Atlas target genes
Method: ChIP-seq peaks within 1 kb of the transcription start site, averaged over public experiments; at most 1,000 genes are listed

Genes ranked by mean peak score (12):
- LPIN1 (lipin 1)
- PPP1R12B (protein phosphatase 1 regulatory subunit 12B)
- JAKMIP1 (janus kinase and microtubule interacting protein 1)
- TMCC2 (transmembrane and coiled-coil domain family 2)
- IL23R (interleukin 23 receptor)
- PRUNE2 (prune homolog 2 with BCH domain)
- RUNX1T1 (RUNX1 partner transcriptional co-repressor 1)
- NR2F2 (nuclear receptor subfamily 2 group F member 2)
- PRRX2 (paired related homeobox 2)
- NR2F1 (nuclear receptor subfamily 2 group F member 1)
- ATOH1 (atonal bHLH transcription factor 1)
- GJA5 (gap junction protein alpha 5)
